Gene list: gbas
Species: Homo sapiens
Database: Harmonizome dataset GeneRIF Biological Term Annotations
Description: glioblastoma amplified sequence. This gene encodes a member of the NipSnap family of proteins that may be involved in vesicular transport. The encoded protein is localized to mitochondria and plays a role in oxidative phosphorylation. A pseudogene of this gene is located on the long arm of chromosome 2. Alternatively spliced transcript variants encoding multiple isoforms have been observed for this gene. [provided by RefSeq, Feb 2011] (NCBI Entrez Gene Database, 2631)
Set type: biological term
Association: gene-biological term associations from literature-supported statements describing functions of genes
Measurement: association by literature curation

Genes (2):
- NIPSNAP2 (nipsnap homolog 2)
- CHCHD10 (coiled-coil-helix-coiled-coil-helix domain containing 10)
